AFF2 (Homo sapiens): relations recorded in curated interaction databases

AFF2 interacts with AGR2 (BioGRID) [PMID 30575818]; CRK (IntAct) [PMID 17474147]; GRB2 (IntAct) [PMID 17474147]; KPNA4 (IntAct/BioGRID) [PMID 35044719]; MYC (IntAct) [PMID 35044719]; NCK1 (IntAct) [PMID 17474147]; NCOR2 (IntAct) [PMID 35044719]; PHF1 (BioGRID) [PMID 29846670]; PLCG1 (IntAct) [PMID 17474147]; SAR1A (BioGRID) [PMID 35844135]; SAR1B (BioGRID) [PMID 35844135].